ceh-22 (Homeobox domain-containing protein;Homeobox protein ceh-22)
Caenorhabditis elegans, TFLink, small-scale evidence

Targets (1):
- myo-2 (Myosin-2): inferred by curator [ORegAnno]; PMID 7925019, 26578589
